Gene set: Metabolism of cofactors
Species: Homo sapiens
Database: Harmonizome dataset Reactome Pathways 2024
Link: https://reactome.org/PathwayBrowser/#/R-HSA-8978934
Set type: pathway
Association: protein-pathway associations from curated pathways
Measurement: association by literature curation

Genes (25):
- COQ7 (coenzyme Q7, hydroxylase)
- COQ5 (coenzyme Q5, methyltransferase)
- PDSS2 (decaprenyl diphosphate synthase subunit 2)
- PTS (6-pyruvoyltetrahydropterin synthase)
- CALM1 (calmodulin 1)
- ACO1 (aconitase 1)
- COQ6 (coenzyme Q6, monooxygenase)
- COQ3 (coenzyme Q3, methyltransferase)
- SPR (sepiapterin reductase)
- DHFR (dihydrofolate reductase)
- PDSS1 (decaprenyl diphosphate synthase subunit 1)
- PRKG2 (protein kinase cGMP-dependent 2)
- GCHFR (GTP cyclohydrolase I feedback regulator)
- IDH1 (isocitrate dehydrogenase (NADP(+)) 1)
- STARD7 (StAR related lipid transfer domain containing 7)
- COQ8A (coenzyme Q8A)
- COQ9 (coenzyme Q9)
- COQ4 (coenzyme Q4)
- GCH1 (GTP cyclohydrolase 1)
- HSP90AA1 (heat shock protein 90 alpha family class A member 1)
- HPDL (4-hydroxyphenylpyruvate dioxygenase like)
- COQ8B (coenzyme Q8B)
- NOS3 (nitric oxide synthase 3)
- AKT1 (AKT serine/threonine kinase 1)
- COQ2 (coenzyme Q2, polyprenyltransferase)
